Organism: Homo sapiens
Source: Enrichr library Rare Diseases AutoRIF ARCHS4 Predictions
Set type: genes associated with a disease
Resource: https://amp.pharm.mssm.edu/geneshot/

Genes (200):
NOD2, IL6R, XXBAC-BPG116M5.17, MAN2B1, CEBPB, IFNGR2, LILRB1, TMBIM1, EHBP1L1, SLC15A3, SECTM1, AQP9, CD163, TMEM127, TRAF1, PLAUR, IL10RA, PAH, UNC93B1, CTDSP1, OSCAR, FCER1G, CYTH1, LAPTM5, TOM1,
TNIP1, MAPKAPK2, STAB1, MMP19, TYROBP, NFKB2, KCNQ1, IL13RA1, TYMP, RAB20, RXRA, TCIRG1, AP5B1, OGFR, SUN2, ACSL1, DHX58, HCK, APOBR, TNFAIP2, C8A, TLR2, BCL3, TPP1, C1RL,
NCF2, CCR5, SERPINA1, SIGLEC1, APOC1, NUCB1, LYN, SLAMF7, RELB, SPHK1, CFB, ITGAX, NFKBIE, IFI30, IL1RN, RAB7B, C5AR1, MVP, IL27, CYBA, CTSZ, STK40, HLA-E, GRAMD1A, PPP1R18,
CD274, SIRPA, VSIG4, GAK, RHOG, AMPD3, RNF19B, SH3BP1, LILRB5, CTSD, PLEKHO2, GRN, MOB3C, LRG1, EFHD2, C3AR1, HCLS1, ITIH1, IL4R, LILRB3, PRKCD, STX11, ADORA2A, ARAP1, PFKFB3,
GAA, PLEKHM2, ARHGAP27, LAP3, LAMP1, ORM2, MX2, ZC3H12A, NPL, SHFL, CD14, CXCL16, SIGLEC9, PARP12, SLC2A6, SELENOP, PILRA, CD40, FTL, ICAM1, TBC1D2B, RPS6KA1, ELL, GMIP, MBL2,
TNFRSF14, MYO9B, PSAP, CD68, CTSS, RAPGEF1, C1QA, GRINA, LGALS9, ARHGEF10L, HLA-A, LILRB2, VASP, TRIM25, CCR1, MGAT1, ELF4, THEMIS2, FURIN, GPR84, IRF5, PIK3AP1, CYP27A1, ABCD1, ADA2,
CHMP4B, C1QC, ARRB2, SBNO2, SRC, CTSH, LILRB4, SLC43A2, ITIH4, TAP1, CSF1R, PARP10, SOCS3, CCRL2, NADK, PIM3, MSC, EMILIN2, VAV1, ASGR2, FCGRT, C2, GNAI2, ISY1-RAB43, GBP2,
SLCO2B1, NINJ1, STXBP2, C8B, TNFRSF1B, PIK3R5, PLEKHO1, SPI1, SDS, HELZ2, NFKB1, CREG1, MAT1A, STAT6, FMNL1, LITAF, WDR81, TICAM1, CTSB, EHD1, CYTH4, FLVCR2, RP5-966M1.6, SQOR, CD4

Gene list: Henoch-Schonlein purpura
